# tissue development

Organism: Arabidopsis thaliana
Source: Gene Ontology annotations
Aspect: biological process
Evidence codes: IBA biological aspect of ancestor; IDA direct assay

The process whose specific outcome is the progression of a tissue over time, from its formation to the mature structure.

Genes annotated directly (3):
- WOX4 (WUSCHEL related homeobox 4): involved in, IBA
- XTH4 (xyloglucan endotransglucosylase/hydrolase 4): involved in, IDA PMID:41612937
- XTH7 (xyloglucan endotransglucosylase/hydrolase 7): involved in, IDA PMID:41612937

Further genes annotated to more specific terms (8):
QKY SUB MYB36 AT5G41920 EIN2 AUX1 GSO1 GN

Identifier: GO:0009888
Synonyms: histogenesis
Parent terms: is a anatomical structure development
Child terms with annotated genes: endoderm development (3); tissue morphogenesis (5); epithelium development (3)
